GO term: calcitonin catabolic process
Species: Mus musculus
Database: Gene Ontology annotations
Description: The chemical reactions and pathways resulting in the breakdown of the peptide calcitonin.
Identifier: GO:0010816
Parent terms: is a hormone catabolic process
Aspect: biological process
Evidence codes: IEA electronic annotation; ISO sequence orthology

Genes annotated directly (1):
- Ece1 (endothelin converting enzyme 1): involved in, IEA; ISO
